Set: Endometrial Polyp
Species: Homo sapiens
Database: Harmonizome dataset DisGeNET Gene-Disease Associations
Link: https://www.disgenet.org/browser/0/1/0/C1704273
Set type: disease
Association: gene-disease associations curated from genetic association studies
Measurement: genetic association by data aggregation from genome-wide association and other genetic association studies

Genes (15):
- BCL2 (BCL2 apoptosis regulator)
- CTNNB1 (catenin beta 1)
- CYP19A1 (cytochrome P450 family 19 subfamily A member 1)
- HMGA2 (high mobility group AT-hook 2)
- IGF1 (insulin like growth factor 1)
- IGFBP3 (insulin like growth factor binding protein 3)
- KIT (KIT proto-oncogene, receptor tyrosine kinase)
- PGR (progesterone receptor)
- PTGS2 (prostaglandin-endoperoxide synthase 2)
- SATB2 (SATB homeobox 2)
- SDC1 (syndecan 1)
- SLC29A2 (solute carrier family 29 member 2)
- TP53 (tumor protein p53)
- VEGFA (vascular endothelial growth factor A)
- WNT1 (Wnt family member 1)
